microRNA set: NFIB
Species: Homo sapiens
Database: miEAA, miRTarBase mature

microRNAs (99):
hsa-miR-106a-5p hsa-miR-106b-5p hsa-miR-1197 hsa-miR-1228-3p hsa-miR-124-3p hsa-miR-1246 hsa-miR-1277-5p hsa-miR-129-5p hsa-miR-130a-3p hsa-miR-130b-3p hsa-miR-1468-3p hsa-miR-17-5p hsa-miR-190a-3p hsa-miR-192-5p hsa-miR-19a-3p hsa-miR-19b-3p hsa-miR-20a-5p hsa-miR-20b-5p hsa-miR-21-5p hsa-miR-301a-3p hsa-miR-301b-3p hsa-miR-302a-3p hsa-miR-302b-3p hsa-miR-302c-3p hsa-miR-302d-3p
hsa-miR-302e hsa-miR-3134 hsa-miR-3185 hsa-miR-331-3p hsa-miR-335-3p hsa-miR-339-5p hsa-miR-3529-5p hsa-miR-3666 hsa-miR-3672 hsa-miR-370-3p hsa-miR-3714 hsa-miR-372-3p hsa-miR-373-3p hsa-miR-379-5p hsa-miR-3912-5p hsa-miR-3924 hsa-miR-4295 hsa-miR-431-5p hsa-miR-4450 hsa-miR-4451 hsa-miR-4471 hsa-miR-4517 hsa-miR-4524a-3p hsa-miR-454-3p hsa-miR-4650-3p
hsa-miR-4668-3p hsa-miR-4775 hsa-miR-4803 hsa-miR-491-5p hsa-miR-5011-5p hsa-miR-512-3p hsa-miR-519a-3p hsa-miR-519b-3p hsa-miR-519c-3p hsa-miR-519d-3p hsa-miR-520a-3p hsa-miR-520b-3p hsa-miR-520c-3p hsa-miR-520d-3p hsa-miR-520e-3p hsa-miR-526b-3p hsa-miR-541-3p hsa-miR-548aj-5p hsa-miR-548aw hsa-miR-548c-3p hsa-miR-548f-5p hsa-miR-548g-5p hsa-miR-548x-5p hsa-miR-5691 hsa-miR-590-3p
hsa-miR-605-3p hsa-miR-605-5p hsa-miR-6134 hsa-miR-624-3p hsa-miR-626 hsa-miR-654-5p hsa-miR-656-3p hsa-miR-6748-3p hsa-miR-6757-3p hsa-miR-6769a-5p hsa-miR-6769b-5p hsa-miR-6773-3p hsa-miR-6801-3p hsa-miR-6805-3p hsa-miR-6810-3p hsa-miR-6857-5p hsa-miR-6864-3p hsa-miR-6876-3p hsa-miR-6893-3p hsa-miR-8055 hsa-miR-8059 hsa-miR-92a-2-5p hsa-miR-92a-3p hsa-miR-93-5p
